psf
Homo sapiens, Harmonizome dataset GeneRIF Biological Term Annotations

Set type: biological term
Association: gene-biological term associations from literature-supported statements describing functions of genes
Measurement: association by literature curation

Genes (22):
MAPT AR PTPRC CYP17A1 TP53 SNRPA DMC1 TOPBP1 PGR PTBP1 SFPQ STAT6 NONO ANXA2 IL4 MAPK12 PPARG HDAC1 PTGS2 ZMAT3 HNRNPM DLG1
